Organism: Mus musculus
Source: Gene Ontology annotations
Aspect: biological process
Evidence codes: IEA electronic annotation; IGI genetic interaction; IMP mutant phenotype; ISO sequence orthology; ISS sequence or structural similarity

Genes annotated directly (9):
- Clec16a (C-type lectin domain family 16, member A): acts upstream of or within, IMP PMID:24949970
- Fbxl4 (F-box and leucine-rich repeat protein 4): involved in, IEA; ISO
- Pink1 (PTEN induced putative kinase 1): involved in, IEA; ISO
- Pptc7 (PTC7 protein phosphatase homolog): acts upstream of or within, ISO | involved in, IEA; ISO
- Rnf41 (ring finger protein 41): acts upstream of or within, IGI with Clec16a PMID:24949970
- Tigar (Trp53 induced glycolysis regulatory phosphatase): acts upstream of or within, IMP (negatively regulates mitophagy) PMID:22044588
- Trp53 (transformation related protein 53): acts upstream of or within, IMP (negatively regulates mitophagy) PMID:22044588
- Tspo (translocator protein): involved in, IMP PMID:25470454
- Usp30 (ubiquitin specific peptidase 30): involved in, ISS; ISO; IEA

Further genes annotated to more specific terms (2):
- Htra2 (HtrA serine peptidase 2)
- Vps13c (vacuolar protein sorting 13C)

GO term: negative regulation of mitophagy
Any process that stops, prevents or reduces the frequency, rate or extent of mitophagy.
Identifier: GO:1901525
Synonyms: down regulation of macromitophagy; down-regulation of macromitophagy; downregulation of macromitophagy; negative regulation of macromitophagy
Parent terms: is a negative regulation of macroautophagy; is a regulation of mitophagy; is a negative regulation of autophagy of mitochondrion
Regulates: negatively regulates mitophagy
Child terms with annotated genes: negative regulation of type 2 mitophagy (2)
